Pathway: Binding and Uptake of Ligands by Scavenger Receptors
Species: Rattus norvegicus
Database: Reactome, Enrichment Map gene sets
Identifier: 10186165
Note: members projected from human orthologs

Genes (120):
- ENSRNOG00000063422
- Hba1
- ENSRNOG00000066406
- Igkvl-ps6 (immunoglobulin kappa variable like, pseudogene 6)
- ENSRNOG00000064245
- ENSRNOG00000063572
- ENSRNOG00000067516
- ENSRNOG00000062976
- ENSRNOG00000066922
- AABR07058479.1
- ENSRNOG00000065690
- ENSRNOG00000070816
- Scgb3a2 (secretoglobin, family 3A, member 2)
- ENSRNOG00000068381
- ENSRNOG00000065564
- Hpx (hemopexin)
- ENSRNOG00000066785
- Stab1 (stabilin 1)
- Cd36 (CD36 molecule)
- AABR07065782.1
- Calr (calreticulin)
- Scarb1 (scavenger receptor class B, member 1)
- ENSRNOG00000067233
- ENSRNOG00000066971
- ENSRNOG00000070091
- ENSRNOG00000069427
- ENSRNOG00000063329
- Cd163 (CD163 molecule)
- Apoa1 (apolipoprotein A1)
- ENSRNOG00000070812
- Iglc1 (immunoglobulin lambda constant 1)
- AABR07065813.1
- Ighl4 (immunoglobulin heavy chain like 4)
- ENSRNOG00000067603
- Apoe (apolipoprotein E)
- ENSRNOG00000066904
- ENSRNOG00000064582
- ENSRNOG00000066814
- ENSRNOG00000066010
- Igkv8-30l1 (immunoglobulin kappa chain variable 8-30 like 1)
- ENSRNOG00000065675
- ENSRNOG00000069901
- Igkvl10 (immunoglobulin kappa variable like 10)
- AABR07061001.1
- ENSRNOG00000062324
- ENSRNOG00000067883
- Apol9a (apolipoprotein L9a)
- AABR07065808.1
- ENSRNOG00000065670
- Ambp (alpha-1-microglobulin/bikunin precursor)
- ENSRNOG00000064085
- Apol7bl1 (apolipoprotein L7b like 1)
- ENSRNOG00000066431
- ENSRNOG00000069828
- Hp (haptoglobin)
- ENSRNOG00000071049
- AABR07060971.1
- AABR07065812.2
- ENSRNOG00000062915
- Sparc (secreted protein acidic and cysteine rich)
- ENSRNOG00000067010
- ENSRNOG00000063550
- ENSRNOG00000067643
- ENSRNOG00000065237
- ENSRNOG00000063791
- ENSRNOG00000066812
- ENSRNOG00000066380
- ENSRNOG00000065629
- ENSRNOG00000064041
- ENSRNOG00000065406
- Hbb-b1 (hemoglobin, beta adult major chain)
- ENSRNOG00000065181
- ENSRNOG00000070933
- ENSRNOG00000070192
- ENSRNOG00000069491
- Apob (apolipoprotein B)
- ENSRNOG00000071091
- Igkvl12 (immunoglobulin kappa variable like 12)
- Igll1 (immunoglobulin lambda-like polypeptide 1)
- ENSRNOG00000066926
- Apol2 (apolipoprotein L2)
- ENSRNOG00000069766
- ENSRNOG00000067273
- ENSRNOG00000063707
- Igkv2-112l1 (immunoglobulin kappa variable 2-112 like 1)
- ENSRNOG00000063148
- Alb (albumin)
- Apol11a (apolipoprotein L11a)
- Hsp90b1 (heat shock protein 90 beta family member 1)
- ENSRNOG00000068055
- AABR07034730.2
- ENSRNOG00000070244
- Msr1 (macrophage scavenger receptor 1)
- Apol7al1 (apolipoprotein L7a like 1)
- ENSRNOG00000070832
- LOC120093819 (apolipoprotein L3-like)
- ENSRNOG00000067679
- ENSRNOG00000065160
- Lrp1 (LDL receptor related protein 1)
- ENSRNOG00000070810
- ENSRNOG00000064061
- ENSRNOG00000069940
- ENSRNOG00000062853
- ENSRNOG00000068059
- Jchain (joining chain of multimeric IgA and IgM)
- ENSRNOG00000066203
- ENSRNOG00000067025
- ENSRNOG00000066072
- Marco (macrophage receptor with collagenous structure)
- ENSRNOG00000068847
- Igkvl13 (immunoglobulin kappa variable like 13)
- ENSRNOG00000069193
- ENSRNOG00000068499
- ENSRNOG00000064481
- ENSRNOG00000063340
- ENSRNOG00000062762
- ENSRNOG00000063341
- ENSRNOG00000065855
- ENSRNOG00000062682
- ENSRNOG00000070247
